Organism: Rattus norvegicus
Source: Gene Ontology annotations
Aspect: cellular component
Evidence codes: IBA biological aspect of ancestor; IEA electronic annotation; ISO sequence orthology; ISS sequence or structural similarity

Genes annotated directly (7):
- Tmem225 (transmembrane protein 225): located in, IEA; ISO
- Eqtn (equatorin): is active in, IBA | located in, ISS; IEA; ISO
- Fam170b (family with sequence similarity 170, member B): located in, ISO
- C4bpa (complement component 4 binding protein, alpha): located in, ISO
- Tekt3 (tektin 3): located in, IEA
- Spaca4 (sperm acrosome associated 4): located in, IEA; ISO
- Glipr1l1 (GLIPR1 like 1): is active in, ISO

GO term: outer acrosomal membrane
The acrosomal membrane region that underlies the plasma membrane of the sperm. This membrane fuses with the sperm plasma membrane as part of the acrosome reaction.
Identifier: GO:0002081
Parent terms: is a cytoplasmic vesicle membrane; part of acrosomal membrane
